GO term: neural tube formation
Species: Mus musculus
Database: Gene Ontology annotations
Description: The formation of a tube from the flat layer of ectodermal cells known as the neural plate. This will give rise to the central nervous system.
Identifier: GO:0001841
Synonyms: neural tube morphogenesis; neurulation
Parent terms: is a embryonic epithelial tube formation; part of neural tube development
Child terms with annotated genes: primary neural tube formation (117); roof plate formation (1)
Aspect: biological process
Evidence codes: IDA direct assay; IEA electronic annotation; IGI genetic interaction; IMP mutant phenotype; ISO sequence orthology; ISS sequence or structural similarity

Genes annotated directly (17):
- Brpf1 (bromodomain and PHD finger containing, 1): acts upstream of or within, IMP PMID:27528195
- Casp8 (caspase 8): acts upstream of or within, IMP (results in formation of neural tube ventricular layer) PMID:12404118
- Cited2 (Cbp/p300-interacting transactivator, with Glu/Asp-rich carboxy-terminal domain, 2): acts upstream of or within, IMP (results in formation of embryo) PMID:11694877
- Coq7 (demethyl-Q 7): acts upstream of or within, IMP PMID:11716496
- Ift172 (intraflagellar transport 172): acts upstream of or within, IMP (results in formation of neural tube) PMID:14603322
- Ift52 (intraflagellar transport 52): acts upstream of or within, IMP (results in formation of neural tube) PMID:15930098
- Ipmk (inositol polyphosphate multikinase): acts upstream of or within, IMP (results in formation of neural tube) PMID:15939867
- Map3k7 (mitogen-activated protein kinase kinase kinase 7): acts upstream of or within, IMP (results in formation of neural tube) PMID:16260493
- Mib1 (MIB E3 ubiquitin protein ligase 1): acts upstream of or within, IMP (results in formation of neural tube) PMID:16000382
- Nup50 (nucleoporin 50): acts upstream of or within, IMP (results in formation of neural tube) PMID:10891500
- Ptch1 (patched 1): involved in, IDA PMID:10500113
- Shh (sonic hedgehog signaling molecule): involved in, ISO
- Slc39a12 (solute carrier family 39 (zinc transporter), member 12): involved in, ISS
- Stk3 (serine/threonine kinase 3): acts upstream of or within, IGI with Stk4 (results in formation of neural tube) PMID:19786569 | involved in, IEA
- Stk4 (serine/threonine kinase 4): acts upstream of or within, IGI with Stk3 (results in formation of neural tube) PMID:19786569 | involved in, IEA
- Tctn1 (tectonic family member 1): acts upstream of or within, IMP (results in formation of neural tube floor plate) PMID:16357211
- Tulp3 (TUB like protein 3): acts upstream of or within, IMP (occurs in neural tube) PMID:11406614

Further genes annotated to more specific terms (114):
Lrp2, Brd2, Fuz, Specc1l, Opa1, Cc2d2a, Pfn1, Cthrc1, Prkacb, Tgif1, Rara, Setd2, Trim71, Mthfd1, Tsc2, Grhl3, Vasp, Lmo4, Gdf7, Wnt5a, Ift122, Nckap1, Hif1a, Cobl, Spint2,
Ift57, Mthfd1l, Med12, Mthfr, Gatad2a, Grhl2, Fzd3, Smarca5, Sema4c, Tead2, Tsc1, Glmn, Plxnb2, Rarg, Zic5, Luzp1, Kdm2a, Kat2a, Nodal, St14, Spint1, Tfap2a, Rps7, Nog, Tgfb1,
Stil, Dlc1, Kdm6a, Enah, Fzd6, Twist1, Folr1, Bmp7, Arid1a, Apaf1, Alx1, Ski, Abl2, Tgfb2, Bbs4, Mks1, Kif20b, Adm, Ovol2, Pax2, Cfl1, T, Sall1, Sec24b, Lrp6,
Cecr2, Hectd1, Ptk7, Traf6, Shroom3, Smarca1, Prkaca, Tmed2, Prickle1, Phactr4, Deaf1, Bcl10, Vangl2, Wdr83, Rala, Rock2, Sfrp1, Casp3, Cdk20, Lhx2, Rgma, Lias, Bmp5, Zeb2, Pax3,
Celsr1, Abl1, Sall4, Sdc4, Sufu, Rab23, Zic2, Ift38, Arhgap35, Kdm2b, Bmp4, Scrib, Dvl2, Sfrp2
